Organism: Xenopus tropicalis
Source: Gene Ontology annotations
Aspect: molecular function
Evidence codes: IBA biological aspect of ancestor; IEA electronic annotation

Genes annotated directly (2):
- secisbp2 (SECIS binding protein 2): enables, IEA; IBA
- secisbp2l (SECIS binding protein 2-like): enables, IEA

GO term: selenocysteine insertion sequence binding
Binding to a selenocysteine insertion sequence (SECIS), a regulatory sequence within mRNA which directs incorporation of a selenocysteine at a stop codon (UGA) during translation.
Identifier: GO:0035368
Synonyms: SECIS binding
Parent terms: is a mRNA binding
